Cancer, suspected or other
Homo sapiens, Enrichr library PheWeb 2019

Set type: genes mapped to variants associated with a trait
Resource: http://pheweb.sph.umich.edu/

Genes (27):
ASB3 CBLN4 CRLF2 DIAPH2 DLX4 DPY19L2 EEPD1 GPR75-ASB3 LINC01588 MBL2 NCK2 NEIL3 NELL2 NR4A3 OR1L1 PHOSPHO1 PID1 PITRM1 RAB11FIP2 RNF217 RP11-96O20.4 SPMIP3 SQOR TALDO1 TMEM117
TMEM132B VWA8
